Organism: Xenopus laevis
Source: Alliance of Genome Resources disease annotations
Evidence codes: IEA electronic annotation

Associated genes (2):
- stra6.S (signaling receptor and transporter of retinol STRA6 S homeolog): implicated via orthology, IEA based on STRA6 (Hsa)
- stra6.L (signaling receptor and transporter of retinol STRA6 L homeolog): implicated via orthology, IEA based on STRA6 (Hsa)

Disease: syndromic microphthalmia 9
A syndromic microphthalmia characterized by bilateral clinical anophthalmia, pulmonary hypoplasia or aplasia, cardiac malformations, and diaphragmatic defects that has material basis in homozygous or compound heterozygous mutation in the STRA6 gene on chromosome 15q24.1.
Identifier: DOID:0111807
Synonyms: anophthalmia/microphthalmia and pulmonary hypoplasia; anophthalmia-pulmonary hypoplasia syndrome; Anophthalmia with Pulmonary Hypoplasia; clinical anophthalmia mild facial dysmorphism lung heart and diaphragm malformations; clinical anophthalmia with mild facial dysmorphism and variable malformations of the lung, heart, and diaphragm; ISOLATED ANOPHTHALMIA-MICROPHTHALMIA SYNDROME
Parent terms: is a autosomal recessive disease; is a syndromic microphthalmia; is a lung disease; is a Anophthalmia
